Organism: Homo sapiens
Source: GenCC gene-disease validity submissions

Genes (1):
- OSBPL2 (oxysterol binding protein like 2): moderate (autosomal dominant, Ambry Genetics); strong (autosomal dominant, Labcorp Genetics (formerly Invitae)) PMID:25077649 PMID:25759012; strong (autosomal dominant, PanelApp Australia) PMID:25077649 PMID:25759012

Disease: autosomal dominant nonsyndromic hearing loss 67
Identifier: MONDO:0014594
